Phenotype: persistence of paternal mitochondria
Species: Caenorhabditis elegans
Database: WormBase phenotype annotations
Description: Mitochondria from spermatazoa persist in the developing embryo and animal as a result of bypassing the degradation mechanism that normally destroys paternal mitochondria immediately after fertilization. This can often lead to a form of heteroplasmy.
Identifier: WBPhenotype:0002122
Parent terms: is a heteroplasmy

Genes whose perturbation gives this phenotype (14):
- rad-23 (UV excision repair protein RAD23): (RNAi) WBPaper00040438
- lgg-3 (Ubiquitin-like protein atg-12): (RNAi) WBPaper00040438
- vha-13 (V-type proton ATPase catalytic subunit A): (RNAi) WBPaper00040438
- pgp-2 (ABC-type xenobiotic transporter): (RNAi) WBPaper00040438
- bec-1 (Beclin homolog): (RNAi) WBPaper00040438
- glo-4 (X-linked retinitis pigmentosa GTPase regulator homolog): (RNAi) WBPaper00040438
- vha-1 (V-type proton ATPase 16 kDa proteolipid subunit c 1): (RNAi) WBPaper00040438
- vha-5 (V-type proton ATPase 116 kDa subunit a 2): (RNAi) WBPaper00040438
- vha-2 (V-type proton ATPase 16 kDa proteolipid subunit c 3): (RNAi) WBPaper00040438
- lgg-1 (Protein lgg-1): (allele) WBPaper00040312; (RNAi) WBPaper00040438
- rpn-10 (26S proteasome non-ATPase regulatory subunit 4): (RNAi) WBPaper00040438
- vha-12 (V-type proton ATPase subunit B 1): (RNAi) WBPaper00040438
- R07B1.9 (uncharacterized protein): (RNAi) WBPaper00040438
- atg-13 (Autophagy-related protein 13 homolog): (RNAi) WBPaper00040438
